GO term: 3',5'-cyclic-AMP phosphodiesterase activity
Species: Homo sapiens
Database: Gene Ontology annotations
Description: Catalysis of the reaction: 3',5'-cyclic AMP + H2O = AMP + H+.
Identifier: GO:0004115
Synonyms: 3',5' cAMP-specific phosphodiesterase activity; 3',5'-cAMP-specific phosphodiesterase activity; 3',5'-cyclic-AMP-specific phosphodiesterase activity; adenosine 3',5'-cyclophosphate-specific phosphodiesterase activity; cAMP-specific phosphodiesterase activity; cyclic AMP-specific phosphodiesterase activity
Parent terms: is a 3',5'-cyclic-nucleotide phosphodiesterase activity
Child terms with annotated genes: calmodulin-activated dual specificity 3',5'-cyclic-GMP, 3',5'-cyclic-AMP phosphodiesterase activity (3)
Aspect: molecular function
Evidence codes: EXP inferred from experiment; IBA biological aspect of ancestor; IDA direct assay; IEA electronic annotation; IGI genetic interaction; IMP mutant phenotype; ISS sequence or structural similarity; TAS traceable author statement

Genes annotated directly (18):
- PDE3A (phosphodiesterase 3A): enables, EXP PMID:1315035; EXP PMID:25961942; IDA PMID:8155697; EXP PMID:8695850; 3 more
- PDE8B (phosphodiesterase 8B): enables, EXP PMID:12681444; IMP PMID:9784418; IEA; IBA
- PDE3B (phosphodiesterase 3B): enables, IDA PMID:14592490; TAS; IBA; IEA
- ENPP1 (ectonucleotide pyrophosphatase/phosphodiesterase 1): enables, EXP PMID:28011303; IEA
- PDE11A (phosphodiesterase 11A): enables, EXP PMID:10725373; EXP PMID:10906126; EXP PMID:11050148; EXP PMID:16330539; 2 more
- PRUNE1 (prune exopolyphosphatase 1): enables, IEA
- PDE7A (phosphodiesterase 7A): enables, IDA PMID:8389765; IDA PMID:8943082; IDA PMID:9195912; IEA; 1 more
- PDE1C (phosphodiesterase 1C): enables, IDA PMID:29860631; EXP PMID:8557689; IEA
- PDE1A (phosphodiesterase 1A): enables, EXP PMID:8557689; IEA
- PDE8A (phosphodiesterase 8A): enables, IMP PMID:9618252; IEA; ISS; IBA
- PDE1B (phosphodiesterase 1B): enables, IDA PMID:14687666; EXP PMID:15260978; IMP PMID:8855339; EXP PMID:9419816; 1 more
- PDE4D (phosphodiesterase 4D): enables, IDA (occurs in smooth muscle cell; occurs in trachealis) PMID:12121997; IDA (occurs in T cell) PMID:17404263; IDA PMID:20819076; IGI with UniProtKB:P06776, UniProtKB:P22434 PMID:8413254; 6 more
- PDE7B (phosphodiesterase 7B): enables, TAS PMID:10618442; IDA PMID:10814504; IDA PMID:10872825; IEA; 1 more
- PDE2A (phosphodiesterase 2A): enables, IDA PMID:14687666; IDA PMID:15938621; EXP PMID:29392776; IDA PMID:9210593; 2 more
- PDE4C (phosphodiesterase 4C): enables, IDA PMID:7843419; TAS PMID:9349724; TAS; IEA; 1 more
- PDE10A (phosphodiesterase 10A): enables, EXP PMID:10373451; EXP PMID:10393245; EXP PMID:16330539; EXP PMID:17389385; 3 more
- PDE4B (phosphodiesterase 4B): enables, EXP PMID:15260978; IDA (occurs in T cell) PMID:17404263; EXP PMID:17519386; EXP PMID:8392015; 6 more
- PDE4A (phosphodiesterase 4A): enables, EXP PMID:11306681; IDA PMID:11306681; EXP PMID:11566027; EXP PMID:15738310; 13 more

Genes annotated directly: enables, IBA (5):
PDE9A, PDE6C, PDE6B, PDE6A, PDE5A
